Organism: Mus musculus
Source: miEAA, miRTarBase mature

microRNAs (11):
- mmu-miR-3089-5p
- mmu-miR-1199-5p
- mmu-miR-5135
- mmu-miR-129-5p
- mmu-miR-133a-3p
- mmu-miR-804
- mmu-miR-1264-5p
- mmu-miR-546
- mmu-miR-665-3p
- mmu-miR-1195
- mmu-miR-133b-3p

microRNA set: Gdf3
